Organism: Drosophila melanogaster
Source: Gene Ontology annotations
Aspect: biological process
Further genes annotated only to more specific terms: 331
Evidence codes: IEA electronic annotation

Genes annotated directly: involved in, IEA (7):
Adk2, Adk3, CG8349, CG8353, CG8360, Gart, Pfas

GO term: nucleobase-containing small molecule metabolic process
The cellular chemical reactions and pathways involving a nucleobase-containing small molecule: a nucleobase, a nucleoside, or a nucleotide.
Identifier: GO:0055086
Synonyms: nucleobase, nucleoside and nucleotide metabolism
Parent terms: is a nucleobase-containing compound metabolic process; is a small molecule metabolic process
Child terms with annotated genes: nucleoside phosphate metabolic process (295); nucleobase metabolic process (24); nucleoside metabolic process (47); nucleobase-containing small molecule biosynthetic process (18); nucleobase-containing small molecule catabolic process (20)
